# phosphatidylethanolamine lysophospholipase A1 activity

Organism: Aspergillus nidulans FGSC A4
Source: Gene Ontology annotations
Aspect: molecular function
Evidence codes: IBA biological aspect of ancestor

Catalysis of the reaction: a 1-acyl-sn-glycero-3-phosphoethanolamine + H2O = sn-glycero-3-phosphoethanolamine + a fatty acid + H+.

Genes annotated directly (1):
- ANIA_03084 (lipase ROG1 family protein): enables, IBA

Identifier: GO:0120559
Synonyms: phosphatidylethanolamine lysophospholipase A1-type activity
Parent terms: is a lysophospholipase A1 activity
